Organism: Homo sapiens
Source: Enrichr library GO Biological Process 2026
Set type: genes annotated to a Gene Ontology biological process
Resource: http://www.geneontology.org/

Genes (259):
ABHD6, ACOT11, ACOT13, ACTN3, ACVR1B, ACVR1C, ACVR2A, ACVR2B, ADAM17, ADAMTS5, ADIPOQ, ADIPOR1, ADM, AGER, ALDH1A1, ALPK2, ANGPTL3, ANGPTL4, APOA1, APOA2, APOA4, APOC3, APOM, APP, ARHGDIB,
ARID4A, ARID4B, ARRDC3, ASB1, ATF4, ATP2B1, BBS2, BGLAP, BMAL1, BMP3, BMP4, BMP5, BMPR2, BRCA2, BRMS1, BRMS1L, BTN2A2, CALR, CASP3, CHSY1, CIDEA, CLEC4A, CORO1C, CRHBP, CUL4A,
CUL4B, CYP51A1, DAB2IP, DCANP1, DDB1, DDIT3, DKK1, DLK1, DLX1, DLX2, DOCK7, DSG2, DUSP10, EFNA1, EGFR, ELAPOR2, EMILIN1, EPHA3, EPHA4, EVL, EXTL3, F2R, FBXO11, FCGR2B, FFAR4,
FLCN, FOXA1, FOXA2, FOXC2, FOXE3, FOXP3, GAS6, GATA3, GBP7, GDF10, GDF15, GJA1, GNAS, GPNMB, GRN, GSK3A, GSK3B, HDAC1, HDAC2, HDAC9, HMGCR, HOXA7, HOXC10, HPN, HS3ST5,
ID1, IFNG, IFNGR1, IL10, IL13, IL15, IL17D, IL17RD, IL18R1, IL1B, IL4, ING1, ING2, INHBE, INS, IP6K1, ITGA4, ITGA9, ITGB1, KAT8, KLF7, KREMEN2, LAMA4, LDLRAD4, LGR4,
LNPEP, LOXL2, LRP4, LRPAP1, MAD2L2, MAP2K6, MARK1, MARVELD3, MCC, MDK, MEF2C, MYOCD, N4BP1, NEUROG1, NFIB, NKX2-1, NKX3-1, NLRP12, NODAL, NOTCH1, NOVA1, NOVA2, NPR3, NPTN, NPVF,
NR1D1, NR1H2, NR1H3, NR1H4, NRDC, OGT, OVOL2, PAEP, PARP1, PCTP, PFN2, PGAM5, PHF14, PLCL1, PLCL2, PON1, PPP1R11, PPP2CA, PROC, PROCR, PROS1, PTCH1, PTEN, PTGER4, PTPN23,
PTPRG, PTPRO, PTPRR, QKI, RAB11FIP1, RAB11FIP3, RAB11FIP5, RB1, RBBP4, RBBP7, RBPJ, RBX1, REG3A, REG3G, RGCC, RHEB, ROBO1, RPS19, RPS6KA4, RPS6KA5, RPS6KA6, SAP130, SAP30, SAP30L, SDHAF2,
SFMBT1, SFRP1, SFRP2, SHH, SHOC2, SIN3A, SINHCAF, SLAMF8, SLC11A1, SMAD2, SMAD3, SMAD6, SMAD7, SOST, SOSTDC1, SOX9, SPI1, SPRED1, SPRED2, SPRED3, SPRY1, SPRY2, SPSB3, SPX, SREBF2,
SRF, SRGN, SRSF6, STC1, STK11, SUDS3, SVEP1, SYT11, TACSTD2, TBX5, TET1, TFE3, TIFAB, TIMP1, TLE3, TLR4, TMEM53, TNF, TNNT1, TREM2, TRPV3, TWSG1, USF3, VASN, WDTC1,
WNT10B, WNT11, WNT9B, WWC1, WWC2, WWC3, ZNF423, ZNF706, ZNF750

Gene set: Negative Regulation of Multicellular Organismal Process (GO:0051241)
